BABAM2 (Homo sapiens): relations recorded in curated interaction databases

BABAM2 interacts with ABRAXAS1 (IntAct/BioGRID) [PMID 19261746, 19261748, 19261749, 19615732, 20656689, 21282113 and 1 more]; ABRAXAS2 (IntAct/BioGRID) [PMID 17353931, 19615732, 21282113, 22863883, 24075985, 25283148 and 5 more]; ATG2A (IntAct/BioGRID) [PMID 19615732]; BABAM1 (IntAct/BioGRID/HPRD) [PMID 16189514, 17353931, 19261746, 19261748, 19261749, 19615732 and 10 more]; BARD1 (BioGRID) [PMID 14636569]; BRCA1 (IntAct/BioGRID) [PMID 14636569, 22990118, 25184681, 29656893, 34591612]; BRCA2 (BioGRID) [PMID 14636569]; BRCC3 (IntAct/BioGRID) [PMID 14636569, 17353931, 19261746, 19261748, 19261749, 19615732 and 6 more]; BRD4 (BioGRID) [PMID 32416067]; C2orf73 (BioGRID) [PMID 33961781]; C9orf85 (BioGRID) [PMID 33961781]; CBL (BioGRID) [PMID 36470425]; CC2D1B (BioGRID) [PMID 35831314]; CFTR (IntAct) [PMID 36012204]; CHI3L1 (IntAct/BioGRID) [PMID 26186194, 28514442, 33961781]; COPS5 (BioGRID) [PMID 19214193]; CUL1 (IntAct) [PMID 19615732]; CUL3 (BioGRID) [PMID 35563538]; CYTIP (BioGRID) [PMID 33961781]; DCX (BioGRID) [PMID 33961781]; DEF6 (IntAct/BioGRID) [PMID 26186194, 28514442, 33961781]; DHRS7B (IntAct/BioGRID) [PMID 19615732]; DNAJC25 (BioGRID) [PMID 33961781]; DPP9 (BioGRID) [PMID 33961781]; DYRK1A (BioGRID) [PMID 31024071].
BABAM2 interacts with EGFR (IntAct/BioGRID) [PMID 24780295]; ENTREP3 (IntAct/BioGRID) [PMID 28514442]; ESR1 (IntAct/BioGRID) [PMID 31527615]; ESR2 (BioGRID) [PMID 29509190]; FAM168A (BioGRID) [PMID 33961781]; FAS (BioGRID) [PMID 15465831]; FKBP8 (IntAct/BioGRID) [PMID 19615732]; GFI1B (IntAct/BioGRID/HPRD) [PMID 16713569]; GRB2 (IntAct/BioGRID) [PMID 19380743]; H2BC10 (IntAct/BioGRID) [PMID 25281560]; H2BC4 (IntAct/BioGRID) [PMID 25281560]; H2BC6 (IntAct/BioGRID) [PMID 25281560]; H2BC7 (IntAct/BioGRID) [PMID 25281560]; H2BC8 (IntAct/BioGRID) [PMID 25281560]; H4C1 (BioGRID) [PMID 30804502]; H4C11 (BioGRID) [PMID 30804502]; H4C12 (BioGRID) [PMID 30804502]; H4C13 (BioGRID) [PMID 30804502]; H4C14 (BioGRID) [PMID 30804502]; H4C15 (BioGRID) [PMID 30804502]; H4C16 (BioGRID) [PMID 30804502]; H4C2 (BioGRID) [PMID 30804502]; H4C3 (BioGRID) [PMID 30804502]; H4C4 (BioGRID) [PMID 30804502]; H4C5 (BioGRID) [PMID 30804502].
BABAM2 interacts with H4C6 (BioGRID) [PMID 30804502]; H4C8 (BioGRID) [PMID 30804502]; H4C9 (BioGRID) [PMID 30804502]; HNRNPA2B1 (BioGRID) [PMID 22863883]; HNRNPL (BioGRID) [PMID 28611215]; HOTTIP (BioGRID) [PMID 27733185]; LOXL4 (BioGRID) [PMID 33961781]; LRPPRC (IntAct/BioGRID) [PMID 19615732]; MAPT (IntAct) [PMID 35063084]; MDC1 (IntAct/BioGRID) [PMID 22990118, 29656893]; MDM2 (BioGRID) [PMID 34975328]; MMS19 (IntAct/BioGRID) [PMID 19615732]; MSH6 (BioGRID) [PMID 35831314]; NCOA3 (BioGRID) [PMID 21577200]; NR3C1 (BioGRID) [PMID 31182584]; OPTN (BioGRID) [PMID 22863883]; PALM2AKAP2 (BioGRID) [PMID 22863883]; PAXIP1 (BioGRID) [PMID 22990118]; PHB1 (IntAct/BioGRID) [PMID 19615732]; PPDPF (BioGRID) [PMID 34975328]; PRKN (BioGRID) [PMID 35256949, 35509820]; PRP4K (BioGRID) [PMID 35831314]; RAD51 (BioGRID) [PMID 14636569]; RNF166 (BioGRID) [PMID 33961781]; RPN2 (IntAct/BioGRID) [PMID 19615732].
BABAM2 interacts with SHMT2 (IntAct/BioGRID) [PMID 19615732, 28514442, 31253574, 33961781]; SLC25A13 (IntAct/BioGRID) [PMID 19615732]; SPINK14 (BioGRID) [PMID 33961781]; SRRT (BioGRID) [PMID 35831314]; SRSF2 (BioGRID) [PMID 35831314]; SSR3 (IntAct/BioGRID) [PMID 19615732]; SUMO2 (BioGRID) [PMID 22689573, 23211528]; SYK (IntAct/BioGRID) [PMID 32707033]; TFG (BioGRID) [PMID 22863883]; TIPARP (BioGRID) [PMID 35439318]; TMEM192 (BioGRID) [PMID 33545068]; TMX3 (IntAct/BioGRID) [PMID 19615732]; TNFRSF1A (BioGRID) [PMID 15465831]; TNS2 (BioGRID) [PMID 27432908]; TOP3B (BioGRID) [PMID 35748872]; TP53 (BioGRID) [PMID 14636569]; TP53BP1 (IntAct/BioGRID) [PMID 29656893]; TRIM67 (BioGRID) [PMID 36215168]; TTC28 (IntAct/BioGRID) [PMID 19615732]; UBC (BioGRID) [PMID 16196087, 19261749, 28190767]; UBE2D1 (BioGRID) [PMID 14636569]; UGGT2 (IntAct/BioGRID) [PMID 19615732]; UIMC1 (IntAct/BioGRID) [PMID 17525341, 19015238, 19261746, 19261748, 19261749, 19615732 and 3 more]; USP7 (IntAct/BioGRID) [PMID 19615732]; VIRMA (BioGRID) [PMID 29507755].
BABAM2 interacts with WWP2 (BioGRID) [PMID 25071155, 31048545, 33961781]; ZMYM3 (BioGRID) [PMID 28242625]; ZRANB1 (BioGRID) [PMID 35944360].
BABAM2 is in a complex with BARD1 (IntAct) [PMID 12442171, 12485996, 14636569, 14681455, 16707425, 24832651]; BRCA1 (IntAct/CORUM) [PMID 12442171, 12485996, 14636569, 14681455, 16707425, 24832651]; BRCA2 (IntAct/CORUM) [PMID 12442171, 12485996, 14636569, 14681455, 16707425, 24832651]; BRCC3 (IntAct/CORUM) [PMID 12442171, 12485996, 14636569, 14681455, 16707425, 24832651]; RAD51 (IntAct/CORUM) [PMID 12442171, 12485996, 14636569, 14681455, 16707425, 24832651].